MHC protein binding
Mus musculus, Gene Ontology annotations

Binding to a major histocompatibility complex molecule; a set of molecules displayed on cell surfaces that are responsible for lymphocyte recognition and antigen presentation.

Identifier: GO:0042287
Synonyms: major histocompatibility complex binding
Parent terms: is a signaling receptor binding
Child terms with annotated genes: MHC class Ib protein binding (7); MHC class I protein binding (27); MHC class II protein binding (7)
Aspect: molecular function
Evidence codes: IBA biological aspect of ancestor; IEA electronic annotation; ISO sequence orthology; ISS sequence or structural similarity

Genes annotated directly (3):
- Marchf1 (membrane associated ring-CH-type finger 1): enables, ISS; IBA; ISO
- Marchf8 (membrane associated ring-CH-type finger 8): enables, IBA
- Tap2 (transporter 2, ATP-binding cassette, sub-family B (MDR/TAP)): enables, IEA

Further genes annotated to more specific terms (36):
Atp5f1a, Atp5f1b, Bcap31, Cd244a, Cd4, Cd74, Cd81, Cd8b1, Col2a1, Cyrib, Derl1, Fcrl6, H2-D1, H2-K1, H2-L, H2-Q1, H2-Q10, H2-Q2, H2-Q4, H2-Q6, H2-Q7, H2-Q8, H2-T23, Kir3dl1, Kir3dl2,
Klra17, Klrd1, Klrk1, Lag3, Mfsd6, Pdia3, Pilrb1, Pirb, Tap1, Tubb5, Vcp
